Disease: Infantile cerebellar-retinal degeneration
Species: Homo sapiens
Database: Orphanet rare diseases and associated genes
Description: A rare neurometabolic disease characterized by infantile onset truncal ataxia/hypotonia, athetosis, generalized seizures and ophthalmologic abnormalities notably optic atrophy and retinal degeneration (strabismus, nystagmus, abnormal eye movements, and abnormal pursuit can also be present). Additional clinical features may include cerebral changes (thinning of the corpus callosum, dysmyelination, and frontal and temporal cortical atrophy), severely delayed global and psychomotor development with profound intellectual disability, failure to thrive, muscle atrophy and hyperreflexia. Most patients are not able to walk. Some patients may have milder and variable phenotype including mild developmental delay, ataxia and behavioral abnormalities. Short stature, moderate to severe sensorineural hearing loss, dysmorphic facial features (including prominent forehead, downslanting palpebral fissures, droopy eyelids, bifid uvula, submucous cleft palate) are also reported in some patients.
Identifier: ORPHA:313850
Parent terms: is a Tricarboxylic acid cycle disorder; is a Neurometabolic disease; is a Genetic neurodegenerative disease; is a Syndromic hereditary optic neuropathy; is a Rare disorder with progressive generalized retinal disorder as a major feature; is a Rare neurodegenerative disease

Associated genes (1):
- ACO2 (aconitase 2): disease-causing germline mutation(s), PMID:22405087
